Organism: Homo sapiens
Source: PTMsigDB
Category: kinase substrate sites curated by PhosphoSitePlus

Substrates and sites (8):
- ITGB2 (integrin subunit beta 2): S745; T758
- GSTP1 (glutathione S-transferase pi 1): S185; S43
- GSK3A (glycogen synthase kinase 3 alpha): S21
- PRKD1 (protein kinase D1): S738; S742
- PRKD2 (protein kinase D2): S706; S710; S876
- PTPN11 (protein tyrosine phosphatase non-receptor type 11): S591; S576
- PRKCH (protein kinase C eta): S32; S28
- GSK3B (glycogen synthase kinase 3 beta): S9

Kinase: PKCH/PRKCH
